microRNA set: regulation of JNK cascade
Species: Homo sapiens
Database: miEAA, miRPathDB GO Biological process mature

microRNAs (11):
- hsa-let-7g-3p
- hsa-miR-125a-5p
- hsa-miR-125b-5p
- hsa-miR-133b
- hsa-miR-138-5p
- hsa-miR-141-3p
- hsa-miR-199a-5p
- hsa-miR-200a-3p
- hsa-miR-21-5p
- hsa-miR-34a-5p
- hsa-miR-451a
